collagen metabolic process
Homo sapiens, Gene Ontology annotations

The chemical reactions and pathways involving collagen, any of a group of fibrous proteins of very high tensile strength that form the main component of connective tissue in animals. Collagen is highly enriched in glycine (some regions are 33% glycine) and proline, occurring predominantly as 3-hydroxyproline (about 20%).

Identifier: GO:0032963
Synonyms: collagen metabolism
Parent terms: is a metabolic process
Child terms with annotated genes: collagen catabolic process (34); collagen biosynthetic process (13)
Aspect: biological process
Evidence codes: IBA biological aspect of ancestor; IDA direct assay; IEA electronic annotation; IMP mutant phenotype; ISS sequence or structural similarity

Genes annotated directly (8):
- P3H1 (prolyl 3-hydroxylase 1): involved in, IEA; IBA; ISS PMID:15044469
- HIF1A (hypoxia inducible factor 1 subunit alpha): involved in, IEA; ISS PMID:18037992
- P3H2 (prolyl 3-hydroxylase 2): involved in, IDA (has input COL4A1) PMID:18487197; IEA; IBA
- P3H3 (prolyl 3-hydroxylase 3): involved in, IEA; IBA
- VIPAS39 (VPS33B interacting protein, apical-basolateral polarity regulator, spe-39 homolog): acts upstream of or within, IMP PMID:27435297
- MIR21 (microRNA 21): involved in, ISS (occurs in fibroblast of cardiac tissue)
- TNXB (tenascin XB): involved in, IMP PMID:15102077
- VPS33B (VPS33B late endosome and lysosome associated): acts upstream of or within, IMP PMID:27435297

Further genes annotated to more specific terms (45):
KLK6, MMP2, RCN3, ADAMTS3, MMP3, PLG, MMP24, MMP11, PLOD1, MMP19, MMP12, MMP23B, CTSL, FURIN, MRC2, MMP1, MMP26, MMP20, TRAM2, COL1A1, PLOD2, MMP16, TMEM131, MMP10, MMP7,
MMP14, MMP8, CTSB, MMP25, CTSK, MMP27, PLOD3, TRAPPC8, MMP15, MMP9, MMP13, MMP21, PCOLCE, CTSS, PRSS2, MMP17, MMP28, P3H4, COL5A1, TMPRSS6
